# PD092013

Organism: Homo sapiens
Source: Probes & Drugs

Targets (4):
- CHRNA3 (cholinergic receptor nicotinic alpha 3 subunit): cellular pActivity 5.51
- CHRNA4 (cholinergic receptor nicotinic alpha 4 subunit): cellular pActivity 7.22
- CHRNB2 (cholinergic receptor nicotinic beta 2 subunit): cellular pActivity 7.22
- CHRNB4 (cholinergic receptor nicotinic beta 4 subunit): cellular pActivity 5.51
